Organism: Homo sapiens
Source: DisGeNET, curated associations
Class: Disease or Syndrome

Associated genes (5):
- CYP27B1 (cytochrome P450 family 27 subfamily B member 1): score 0.30; CTD; 1 papers
- IL1A (interleukin 1 alpha): score 0.30; CTD; 1 papers
- IL1B (interleukin 1 beta): score 0.30; CTD; 1 papers
- IL6 (interleukin 6): score 0.30; CTD; 1 papers
- TNF (tumor necrosis factor): score 0.30; CTD; 1 papers

Disease: Polymyositis Ossificans
UMLS: C0263984
